KMRC-1
Homo sapiens, Harmonizome dataset COSMIC Cell Line Gene Mutation Profiles

cell line derived from kidney (Cancer Cell Line Encyclopedia)

Set type: cell line
Association: gene-cell line associations by mutation of gene in cell line
Measurement: gene mutation by data aggregation

Genes (550):
A2ML1 AADACL4 ABCA7 ABCC5 ABCC6 ABCF1 ABL2 ABRAXAS1 ACAP1 ACOT13 ACP4 ACTG1 ACTL7B ADA2 ADAMTSL4 ADGRA1 ADGRB1 ADGRV1 AEN AGMO AGR3 AHCTF1 AHNAK2 AJAP1 AKAP11
ALDH1L2 ALDH8A1 ALG10 ANAPC5 ANKHD1 ANKHD1-EIF4EBP3 ANKRD13D ANKRD26 ANKRD36C ANKRD53 ANKS6 ANO7 AOX1 AP3B2 APLNR ARFGEF3 ARHGAP32 ARHGEF10 ARHGEF40 ARMC5 ARVCF ASB10 ASB2 ASB6 ASPM
ATP10A ATP13A2 ATP2B4 AUTS2 AXIN1 B3GNT3 BAHCC1 BAIAP2L1 BCHE BLM BLTP1 BMP7 BTNL2 C1QTNF9 C2CD3 C3 CAB39L CACNA1D CACNA1I CACNA1S CANT1 CARD11 CASKIN2 CAVIN1 CBLIF
CCDC141 CCDC144A CCDC30 CCDC57 CCDC66 CCDC78 CCDC88A CCL1 CCL4L1 CCNE1 CD40 CD55 CDKL2 CENPF CEP112 CEP295 CEP68 CEP72 CFAP65 CFI CHMP2A CLCA1 CLCN1 CLPX CLSTN2
CLTC CMAHP CNGB1 CNKSR2 CNTN5 CNTNAP3 CNTRL COL12A1 COL24A1 COL4A5 COL6A3 COPS2 COPS3 COPS8 COQ4 COQ8B CRABP2 CSF2RB CTPS1 CUBN CYP20A1 CYP21A2 CYP2A13 CYP4F12 DARS1
DBF4B DCXR DEF8 DEPTOR DHRS7B DLGAP2 DMBT1 DMD DMP1 DMXL1 DNAH10 DNAH14 DNAH7 DNAI4 DNM1L DPP3 DPP6 DRC1 DSPP DUOX1 DUS3L DUSP10 DYSF ECE1 EDNRB
EEF2 EFCAB6 EHMT2 EIF4A1 EIPR1 ENPEP ENSA ENTPD4 EPB41L4B EPDR1 EPHA8 EPS8L2 EPYC ERBB3 ERRFI1 ESPL1 EYS FAM227A FAM86B1 FAN1 FAT3 FAT4 FBRS FBXL7 FCGBP
FER1L6 FGD4 FLAD1 FLG2 FMN2 FNDC1 FOXD4L1 FOXJ3 FRAS1 FREM3 FRZB FZD1 GAA GAL3ST1 GAS2 GATA1 GBGT1 GHSR GJC1 GOLGB1 GOLM2 GPR137B GPR35 GPRC5A GPS1
GRIK4 GTF2F1 HCLS1 HEATR4 HELQ HEMK2 HERC1 HEXD HLA-C HLA-DRB1 HMCN1 HNF4A HNRNPC HPGDS HPR HPS5 HRCT1 HS2ST1 HSPB7 HYDIN IDI2 IFIT1B IFNGR2 IKBKE INCA1
IRF1 ITGB2 ITGB4 ITPRIP KCNA4 KDR KIF27 KIF5A KLHL24 KLHL38 KMT2C KRCC1 KRTAP5-10 L3MBTL1 LAMA2 LAMB2 LEFTY1 LGR4 LILRA2 LILRB1 LIMK2 LIN28B LMO7 LPCAT2 LRIF1
LRIT1 LRP1B LRP5 LTBP4 LYPLA1 LYZL2 MACC1 MADD MAMLD1 MAP3K14 MAP3K19 MAP3K6 MAP4K4 MAP7D2 MARK4 MAZ MC3R MCM4 MCM5 MCOLN3 MDH1B MEI1 MEMO1P1 METTL1 METTL9
MIOX MMP2 MPZL3 MRGPRX2 MRPS30 MSLNL MSMO1 MTMR9 MUC16 MUC17 MUC4 MUC6 MYCL MYH4 MYO15A MYO18A MYO19 MYOT MYOZ2 NBEA NBPF10 NBPF3 NCAN NCCRP1 NCKAP5L
NDUFS8 NEFH NEK9 NEU2 NFRKB NIPA2 NLRP10 NMT2 NOL7 NPC1L1 NPHS1 NPLOC4 NPPC NQO2 NR1H3 OAF OBSCN OR10G6 OR10H5 OR13G1 OR2Z1 OR4N2 OR5P2 OR9G4 P4HA3
PAFAH2 PAPLN PAPPA2 PAQR3 PARM1 PARP8 PATJ PAWR PBRM1 PCDH11X PCDH9 PCDHB7 PCDHGA9 PCGF1 PCK1 PCNX2 PDE4DIP PDGFRA PDIA4 PDXDC2P-NPIPB14P PDZD2 PEX1 PFKFB2 PHB2 PHGDH
PHOX2B PICALM PID1 PIGG PIK3C2A PIK3C2B PITRM1 PKD1 PKHD1L1 PLA2G4E PLD2 PLEC PLEKHA2 PLIN4 PLK1 PMFBP1 POLD3 POLE POLE2 POLR3A POSTN POU2F1 PPARGC1A PPP1R15B PRB2
PRMT3 PRMT6 PROK1 PROX1 PRRC2B PRRX2 PSD2 PSMD3 PSME4 PTEN PTPN14 PTPRH PWWP3B PYDC1 RAB17 RAI14 RASGRF2 RASGRP4 RASSF9 RAVER1 RBBP6 RBL1 RBL2 RCSD1 RERE
RETSAT RFC2 RGN RGS16 RHBG RINL RNASE12 RNPEPL1 ROBO2 RPL22 RPL3L RRP1 RSKR RUNDC3B RYR2 RYR3 SAMD9 SART1 SCN10A SCN3A SCYL1 SDCBP SDF4 SDK2 SEC23IP
SELENOV SERINC4 SESTD1 SFMBT2 SGO1 SGTA SHH SHKBP1 SIK2 SIPA1L2 SLC11A2 SLC12A1 SLC17A6 SLC22A7 SLC29A4 SLC2A10 SLC32A1 SLC38A10 SLC47A1 SLC5A5 SLC6A19 SLC7A10 SLC8A3 SLFN5 SLIT1
SMARCB1 SMURF2 SNAP29 SNED1 SON SORBS3 SPMAP2 SPOP SPTB SQLE SRCAP SRRD SRSF10 STX5 STXBP2 SYNE1 SYT13 TACC2 TAFA4 TBC1D1 TCP10L TECPR2 TET1 TEX14 TG
TGOLN2 THOC6 TKFC TLCD3A TLN2 TM2D2 TMED2 TMEM102 TMEM190 TMEM63A TMEM67 TNFRSF10C TNFRSF13B TOR1AIP2 TP53BP2 TPP2 TRAK2 TRIM6 TRIM6-TRIM34 TRIM71 TRIO TRPC1 TRPM3 TRPV1 TRRAP
TTC17 TTLL13 TTN TULP4 UAP1 UGGT1 UMODL1 USP40 USP51 USP53 UTP25 UVSSA VAC14 VEPH1 VHL VPS13B VPS13C VWA5A VWA5B1 WASF3 WDPCP WDR17 WDR64 WDR81 WDR87
WHRN WNK4 XPO7 XRCC4 XRN1 XXYLT1 ZBTB10 ZFHX3 ZFYVE26 ZKSCAN1 ZNF18 ZNF225 ZNF236 ZNF484 ZNF606 ZNF676 ZNF692 ZNF705G ZNF74 ZNF783 ZNF792 ZNF805 ZNF862 ZSCAN10 ZSCAN31
